J82
Homo sapiens, Harmonizome dataset Sanger Dependency Map Cancer Cell Line Proteomics

Link: https://cellmodelpassports.sanger.ac.uk/passports/SIDM00693
Set type: cell line
Association: gene-cell line associations by differential expression of genes across cell lines
Measurement: protein expression by mass spectrometry

Higher abundance (100):
ABHD14A, ABLIM1, ACAT2, ACE, AKR1B1, AQR, ATF6B, BAP1, BET1L, BST2, C9orf78, CAP2, CCSER2, CD151, CHMP7, COMMD9, CPA4, CPS1, CSE1L, CTHRC1, CUL4B, DENND5B, DEPDC1B, DHX16, DYNLRB1,
EHD1, EHD2, EIF2AK2, ERCC4, FRYL, G6PD, GAPVD1, GMPPB, HGS, HLA-A, HLA-B, HLA-C, HLA-H, IFI35, IFIT3, IL18R1, ISG15, L1CAM, LAMB2, LAP3, LASP1, LOC105373020, LRRC7, LRRC8D, MAPRE1,
MICA, MICB, MVP, MX1, MYO18A, N4BP1, NAPA, NEU1, NQO1, OAS3, OSTF1, PAPSS2, PARP4, PCYT2, PER1, PLEKHA7, PPME1, PPP1R18, PPT2, PSMB4, PTPN1, RHOA, RIC8A, RNF31, RP2,
RRM1, SAMHD1, SLC9D1, SPPL2A, STAT1, STAU1, SUSD2, SWAP70, TAF4, TKT, TLE3, TLK2, TMLHE, TRAPPC6B, TRIM21, TRIM44, TSC22D2, TSSC4, TUBA1C, TXNRD1, UACA, UBE2L6, UBE2V1, USP16, WDR26

Lower abundance (96):
- ADD3 (adducin 3)
- AHNAK2 (AHNAK nucleoprotein 2)
- ANAPC7 (anaphase promoting complex subunit 7)
- ATG2B (autophagy related 2B)
- BLOC1S1 (biogenesis of lysosomal organelles complex 1 subunit 1)
- BRCC3 (BRCA1/BRCA2-containing complex subunit 3)
- C1D (C1D nuclear receptor corepressor)
- CADM1 (cell adhesion molecule 1)
- CASK (calcium/calmodulin dependent serine protein kinase)
- CBLL1 (Cbl proto-oncogene like 1)
- CCNB2 (cyclin B2)
- CCSER1 (coiled-coil serine rich protein 1)
- CENPC (centromere protein C)
- CENPM (centromere protein M)
- COX16 (cytochrome c oxidase assembly factor COX16)
- CRTC1 (CREB regulated transcription coactivator 1)
- CSTF2T (cleavage stimulation factor subunit 2 tau variant)
- CWC22 (CWC22 spliceosome associated protein)
- CYP2S1 (cytochrome P450 family 2 subfamily S member 1)
- DDX6 (DEAD-box helicase 6)
- DGCR8 (DGCR8 microprocessor complex subunit)
- DHX37 (DEAH-box helicase 37)
- DNTTIP2 (deoxynucleotidyltransferase terminal interacting protein 2)
- DTNBP1 (dystrobrevin binding protein 1)
- EIF1B (eukaryotic translation initiation factor 1B)
- FAT2 (FAT atypical cadherin 2)
- FBLL1 (fibrillarin like rRNA 2'-O-methyltransferase 1)
- GTF3C1 (general transcription factor IIIC subunit 1)
- HERC5 (HECT and RLD domain containing E3 ubiquitin protein ligase 5)
- HIF1AN (hypoxia inducible factor 1 subunit alpha inhibitor)
- HIRIP3 (HIRA interacting protein 3)
- HK2 (hexokinase 2)
- ILF2 (interleukin enhancer binding factor 2)
- INIP (INTS3 and NABP interacting protein)
- KIDINS220 (kinase D interacting substrate 220)
- KIFC3 (kinesin family member C3)
- KIR2DS3 (killer cell immunoglobulin like receptor, two Ig domains and short cytoplasmic tail 3)
- LEO1 (LEO1 component of Paf1/RNA polymerase II complex)
- LHPP (phospholysine phosphohistidine inorganic pyrophosphate phosphatase)
- LPGAT1 (lysophosphatidylglycerol acyltransferase 1)
- LRBA (LPS responsive beige-like anchor protein)
- LUC7L (LUC7 like)
- LYRM2 (LYR motif containing 2)
- MAPRE2 (microtubule associated protein RP/EB family member 2)
- MED4 (mediator complex subunit 4)
- MIA2 (MIA SH3 domain ER export factor 2)
- MINK1 (misshapen like kinase 1)
- MIX23 (mitochondrial matrix import factor 23)
- MKKS (MKKS centrosomal shuttling protein)
- MPHOSPH10 (M-phase phosphoprotein 10)
- MTERF4 (mitochondrial transcription termination factor 4)
- MTHFD2 (methylenetetrahydrofolate dehydrogenase (NADP+ dependent) 2, methenyltetrahydrofolate cyclohydrolase)
- NGDN (neuroguidin)
- NHSL1 (NHS like 1)
- NLRX1 (NLR family member X1)
- NMNAT1 (nicotinamide nucleotide adenylyltransferase 1)
- OSMR (oncostatin M receptor)
- PHF14 (PHD finger protein 14)
- PHKA2 (phosphorylase kinase regulatory subunit alpha 2)
- POLR1A (RNA polymerase I subunit A)
- POU2F1 (POU class 2 homeobox 1)
- PRKACB (protein kinase cAMP-activated catalytic subunit beta)
- PTER (phosphotriesterase related)
- QRSL1 (glutaminyl-tRNA amidotransferase subunit QRSL1)
- QSOX1 (quiescin sulfhydryl oxidase 1)
- RAB34 (RAB34, member RAS oncogene family)
- RBBP4 (RB binding protein 4, chromatin remodeling factor)
- RCL1 (RNA terminal phosphate cyclase like 1)
- RNASET2 (ribonuclease T2)
- RPRD2 (regulation of nuclear pre-mRNA domain containing 2)
- SBF1 (SET binding factor 1)
- SCO2 (synthesis of cytochrome C oxidase 2)
- SCYL2 (SCY1 like pseudokinase 2)
- SLC16A1 (solute carrier family 16 member 1)
- SLC39A14 (solute carrier family 39 member 14)
- SLC9A6 (solute carrier family 9 member A6)
- SMARCD1 (SWI/SNF related BAF chromatin remodeling complex subunit D1)
- SMNDC1 (survival motor neuron domain containing 1)
- SNF8 (SNF8 subunit of ESCRT-II)
- SON (SON DNA and RNA binding protein)
- SUPV3L1 (Suv3 like RNA helicase)
- TCF12 (transcription factor 12)
- TERF2 (telomeric repeat binding factor 2)
- TFAM (transcription factor A, mitochondrial)
- TIMM22 (translocase of inner mitochondrial membrane 22)
- TM7SF3 (transmembrane 7 superfamily member 3)
- TNFAIP8 (TNF alpha induced protein 8)
- TRABD (TraB domain containing)
- TSLIG1 (tRNA splicing ligase complex subunit 1)
- UHRF2 (ubiquitin like with PHD and ring finger domains 2)
- USF1 (upstream transcription factor 1)
- UTP14A (UTP14A small subunit processome component)
- WDHD1 (WD repeat and HMG-box DNA binding protein 1)
- WDR75 (WD repeat domain 75)
- YIF1B (Yip1 interacting factor homolog B, membrane trafficking protein)
- ZMYM4 (zinc finger MYM-type containing 4)
